Relations of Homo sapiens MIR22HG in curated interaction databases, through Pathway Commons

MIR22HG interacts with EGFR (BioGRID) [PMID 28065597]; HNRNPH1 (BioGRID) [PMID 26760575].